Compound: LY-255283
Species: Homo sapiens
Database: DGIdb

Targets (4):
- ALOX15 (arachidonate 15-lipoxygenase): DTC
- CYP3A4 (cytochrome P450 family 3 subfamily A member 4): DTC
- HPGD (15-hydroxyprostaglandin dehydrogenase): DTC
- TSHR (thyroid stimulating hormone receptor): DTC
